Kinase: PRKCD (protein kinase C delta)
Species: Homo sapiens
Database: KEA3, PTMsigDB library
Content: substrates from PTMsigDB

Substrates (72):
- ADAM17 (ADAM metallopeptidase domain 17)
- ADD1 (adducin 1)
- BAG3 (BAG cochaperone 3)
- BEST1 (bestrophin 1)
- BLVRA (biliverdin reductase A)
- C5AR1 (complement C5a receptor 1)
- CARD9 (caspase recruitment domain family member 9)
- CAT (catalase)
- CDH1 (cadherin 1)
- CDK5 (cyclin dependent kinase 5)
- CHAT (choline O-acetyltransferase)
- CHN2 (chimerin 2)
- CTNNB1 (catenin beta 1)
- CTTN (cortactin)
- CXCR4 (C-X-C motif chemokine receptor 4)
- CYBA (cytochrome b-245 alpha chain)
- DAB2 (DAB adaptor protein 2)
- DAP3 (death associated protein 3)
- DNM1L (dynamin 1L)
- ELAVL1 (ELAV like RNA binding protein 1)
- ENOX2 (ecto-NOX disulfide-thiol exchanger 2)
- EP300 (EP300 lysine acetyltransferase)
- FCER1G (Fc epsilon receptor Ig)
- FLI1 (Fli-1 proto-oncogene, ETS transcription factor)
- FOSL1 (FOS like 1, AP-1 transcription factor subunit)
- G6PD (glucose-6-phosphate dehydrogenase)
- GAPDH (glyceraldehyde-3-phosphate dehydrogenase)
- GSK3A (glycogen synthase kinase 3 alpha)
- GSK3B (glycogen synthase kinase 3 beta)
- H3C1 (H3 clustered histone 1)
- HDAC5 (histone deacetylase 5)
- HNRNPK (heterogeneous nuclear ribonucleoprotein K)
- HVCN1 (hydrogen voltage gated channel 1)
- IL6ST (interleukin 6 cytokine family signal transducer)
- IRS1 (insulin receptor substrate 1)
- ITGB2 (integrin subunit beta 2)
- KRT8 (keratin 8)
- LCP1 (lymphocyte cytosolic protein 1)
- LIMK2 (LIM domain kinase 2)
- MET (MET proto-oncogene, receptor tyrosine kinase)
- MUC1 (mucin 1, cell surface associated)
- NCF1 (neutrophil cytosolic factor 1)
- NR2F6 (nuclear receptor subfamily 2 group F member 6)
- NRG1 (neuregulin 1)
- PA2G4 (proliferation-associated 2G4)
- PEBP1 (phosphatidylethanolamine binding protein 1)
- PLD2 (phospholipase D2)
- PLSCR3 (phospholipid scramblase 3)
- PPP1R14A (protein phosphatase 1 regulatory inhibitor subunit 14A)
- PPP1R14B (protein phosphatase 1 regulatory inhibitor subunit 14B)
- PREX1 (phosphatidylinositol-3,4,5-trisphosphate dependent Rac exchange factor 1)
- PRKCD (protein kinase C delta)
- PRKD1 (protein kinase D1)
- PTPN22 (protein tyrosine phosphatase non-receptor type 22)
- PTPRA (protein tyrosine phosphatase receptor type A)
- RASGRP3 (RAS guanyl releasing protein 3)
- RPS3 (ribosomal protein S3)
- RPS6 (ribosomal protein S6)
- RPS6KB2 (ribosomal protein S6 kinase B2)
- SHC1 (SHC adaptor protein 1)
- SHOC2 (SHOC2 leucine rich repeat scaffold protein)
- SLC29A1 (solute carrier family 29 member 1 (Augustine blood group))
- SMPD1 (sphingomyelin phosphodiesterase 1)
- SQSTM1 (sequestosome 1)
- SRC (SRC proto-oncogene, non-receptor tyrosine kinase)
- STAT1 (signal transducer and activator of transcription 1)
- STAT3 (signal transducer and activator of transcription 3)
- TBL1XR1 (TBL1X/Y related 1)
- TNNI3 (troponin I3, cardiac type)
- TP53 (tumor protein p53)
- TP73 (tumor protein p73)
- TRPV4 (transient receptor potential cation channel subfamily V member 4)
